Organism: Homo sapiens
Source: Alliance of Genome Resources disease annotations
Evidence codes: IAGP association of genotype and phenotype; IDA direct assay; IEA electronic annotation; IEP expression pattern

Associated genes (25):
- SLC19A1 (solute carrier family 19 member 1): implicated, IAGP PMID:27198213
- HMOX1 (heme oxygenase 1): implicated via orthology, IEA based on Hmox1 (Mmu)
- APOE (apolipoprotein E): implicated, IAGP PMID:24116184
- PKLR (pyruvate kinase L/R): implicated via orthology, IEA based on Pklr (Mmu) | implicated, IAGP PMID:20377593
- TBX21 (T-box transcription factor 21): marker, IEP PMID:19338000
- TNF (tumor necrosis factor): implicated, IAGP PMID:10369255; IAGP
- FCGR2C (Fc gamma receptor IIc (gene/pseudogene)): implicated via orthology, IEA based on Fcgr2b (Mmu)
- KIR3DS1 (killer cell immunoglobulin like receptor, three Ig domains and short cytoplasmic tail 1): implicated, IAGP PMID:21889618
- KIR3DL1 (killer cell immunoglobulin like receptor, three Ig domains and long cytoplasmic tail 1): implicated, IAGP PMID:21889618
- FCGR2B (Fc gamma receptor IIb): implicated, IAGP | implicated via orthology, IEA based on Fcgr2b (Mmu)
- ABCB1 (ATP binding cassette subfamily B member 1): implicated, IAGP PMID:28422980; IDA PMID:19331170; IAGP PMID:28934955; 1 more
- ICAM1 (intercellular adhesion molecule 1): implicated via orthology, IEA based on Icam1 (Mmu) | implicated, IAGP
- IFNG (interferon gamma): implicated via orthology, IEA based on Ifng (Mmu)
- CTLA4 (cytotoxic T-lymphocyte associated protein 4): marker, IEP PMID:28892065
- HBB (hemoglobin subunit beta): implicated, IAGP PMID:11001883; IAGP
- FOXP3 (forkhead box P3): marker, IEP PMID:19338000; IEP PMID:16169501
- CBS (cystathionine beta-synthase): implicated, IAGP PMID:27198213
- ANK1 (ankyrin 1): implicated via orthology, IEA based on Ank1 (Mmu)
- EPHB3 (EPH receptor B3): marker via orthology, IEA based on Ephb3 (Rno)
- CD163 (CD163 molecule): marker, IEP PMID:22290142; IEP PMID:18632918
- PROCR (protein C receptor): marker, IEP PMID:27671831
- FCGR2A (Fc gamma receptor IIa): implicated, IAGP; IAGP PMID:19965803 | implicated via orthology, IEA based on Fcgr2b (Mmu)
- AQP4 (aquaporin 4): implicated via orthology, IEA based on Aqp4 (Mmu)
- TREM1 (triggering receptor expressed on myeloid cells 1): marker, IEP PMID:27671831 | implicated, IAGP PMID:27671831
- G6PD (glucose-6-phosphate dehydrogenase): implicated, IAGP PMID:25015414; IAGP PMID:24615128; IAGP

Associated genes: implicated, IAGP (11):
- ACKR1 (atypical chemokine receptor 1 (Duffy blood group))
- CD36 (CD36 molecule (CD36 blood group))
- CISH (cytokine inducible SH2 containing protein)
- CR1 (complement C3b/C4b receptor 1 (Knops blood group))
- GYPA (glycophorin A (MNS blood group))
- GYPB (glycophorin B (MNS blood group))
- GYPC (glycophorin C (Gerbich blood group))
- NCR3 (natural cytotoxicity triggering receptor 3)
- NOS2 (nitric oxide synthase 2)
- SLC4A1 (solute carrier family 4 member 1 (Diego blood group))
- TIRAP (TIR domain containing adaptor protein)

Further genes annotated to more specific terms (14):
ABO, ACE2, ADAMTS13, CAST, CCL4, CYP2C19, GSTP1, HLA-DQB1, HP, IL10, IL13, MBL2, MIR146A, NRG1

Disease: malaria
A parasitic protozoa infectious disease characterized as a vector-borne infectious disease caused by the presence of protozoan parasites of the genus Plasmodium in the red blood cells, transmitted from an infected to an uninfected individual by the bite of anopheline mosquitoes, and characterized by periodic attacks of chills and fever that coincide with mass destruction of blood cells and the release of toxic substances by the parasite at the end of each reproductive cycle.
Identifier: DOID:12365
Synonyms: ICAM1-RELATED CONDITION; induced malaria; MALS; marsh fever; NCR3-RELATED CONDITION; NOS2-RELATED CONDITION
Parent terms: is a parasitic infectious disease; is a parasitic protozoa infectious disease
Child terms with annotated genes: Plasmodium vivax malaria (1); Plasmodium falciparum malaria (15); cerebral malaria (2)
